Organism: Drosophila melanogaster
Source: FlyEnrichr library GO Biological Process GeneRIF Predicted zscore
Set type: genes predicted for the term from their co-expression with genes already linked to it

Genes (64):
Ptp10D Cirl fz2 sdk Ser Wnt5 wg sinu tkv kug Ino80 hh disp fj ttk kkv PlexB psq heph tara pzg Cad99C Src42A Egfr sano
Inx2 sd ci ihog CtBP Gli Tnks Inx3 ds jing pod1 grh zip Psi Lam ec pon bowl fng ed DCP2 trn robo2 Fas3 Tollo
klar shg fra N dlp ft 18w uif ptc rols Nrx-IV br gukh esn

Gene list: establishment of tissue polarity (GO:0007164)
